Chelativorans sp. BNC1: curated Gene Ontology annotations
Source: UniProt-GOA
Evidence codes: ISS sequence or structural similarity

glycerol kinase activity (molecular function, GO:0004370)
- glpK (Glycerol kinase): enables, ISS

protein homodimerization activity (molecular function, GO:0042803)
- hemF (Oxygen-dependent coproporphyrinogen-III oxidase): enables, ISS

glycerol metabolic process (biological process, GO:0006071)
- glpK: involved in, ISS
